GO term: ATP-dependent FeS chaperone activity
Species: Xenopus tropicalis
Database: Gene Ontology annotations
Description: Binding to and delivering metal ions to a target protein, driven by ATP hydrolysis.
Identifier: GO:0140663
Synonyms: ATP-dependent FeS carrier activity
Parent terms: is a metallochaperone activity; is a ATP-dependent activity
Aspect: molecular function
Evidence codes: IEA electronic annotation

Genes annotated directly (3):
- nubpl (nucleotide binding protein-like): enables, IEA
- nubp2 (nucleotide binding protein 2): enables, IEA
- nubp1 (nucleotide binding protein 1): enables, IEA
